Neuroblastoma
Homo sapiens, DisGeNET, all sources

UMLS: C0027819
Class: Neoplastic Process

Score 0.3 or more (48):
- LIN28B (lin-28 RNA binding posttranscriptional regulator B)
- PHOX2B (paired like homeobox 2B)
- ALK (ALK receptor tyrosine kinase)
- LMO1 (LIM domain only 1)
- MYCN (MYCN proto-oncogene, bHLH transcription factor)
- HACE1 (HECT domain and ankyrin repeat containing E3 ubiquitin protein ligase 1)
- HRAS (HRas proto-oncogene, GTPase)
- MYC (MYC proto-oncogene, bHLH transcription factor)
- BARD1 (BRCA1 associated RING domain 1)
- PTPN11 (protein tyrosine phosphatase non-receptor type 11)
- KIF1B (kinesin family member 1B)
- KRAS (KRas proto-oncogene, GTPase)
- ATRX (ATRX chromatin remodeler)
- CDKN2A (cyclin dependent kinase inhibitor 2A)
- ESR1 (estrogen receptor 1)
- NRAS (NRAS proto-oncogene, GTPase)
- NTRK1 (neurotrophic receptor tyrosine kinase 1)
- NTRK2 (neurotrophic receptor tyrosine kinase 2)
- ABCB1 (ATP binding cassette subfamily B member 1)
- AURKA (aurora kinase A)
- TERT (telomerase reverse transcriptase)
- TH (tyrosine hydroxylase)
- TP53 (tumor protein p53)
- TNFSF10 (TNF superfamily member 10)
- CHD5 (chromodomain helicase DNA binding protein 5)
- PINK1 (PTEN induced kinase 1)
- DBH (dopamine beta-hydroxylase)
- IFNB1 (interferon beta 1)
- GATA3 (GATA binding protein 3)
- HGF (hepatocyte growth factor)
- MT-CO2 (mitochondrially encoded cytochrome c oxidase II)
- ISL1 (ISL LIM homeobox 1)
- MET (MET proto-oncogene, receptor tyrosine kinase)
- BCHE (butyrylcholinesterase)
- TBX2 (T-box transcription factor 2)
- ARID1A (AT-rich interaction domain 1A)
- CHEK2 (checkpoint kinase 2)
- GNAS (GNAS complex locus)
- NNAT (neuronatin)
- ARID1B (AT-rich interaction domain 1B)
- RASSF5 (Ras association domain family member 5)
- PTPN14 (protein tyrosine phosphatase non-receptor type 14)
- SEMA3B (semaphorin 3B)
- YAP1 (Yes1 associated transcriptional regulator)
- TOP2A (DNA topoisomerase II alpha)
- HAND2 (heart and neural crest derivatives expressed 2)
- DOCK8 (dedicator of cytokinesis 8)
- CHD6 (chromodomain helicase DNA binding protein 6)

Score 0.1 to 0.3 (155):
ASCL1, BRAF, CD55, PIK3CA, RET, CASC15, GPC3, NBAT1, MSH2, CPZ, BRD4, BMPR1A, RUNX1, MSH6, EPCAM, MLH1, RAF1, MMP20, RSRC1, ACTB, ADAM10, PARP1, AKT1, APOE, APP,
RERE, CCND1, BCL2, BDNF, CASP3, CASP8, CASR, CAT, CD44, CDK4, CDKN1B, CHGA, CLU, CRK, MAPK14, CTNNB1, CUX1, DDX1, E2F1, EGFR, EGR1, ENO2, EPAS1, EPHB2, GPC4,
FGF2, FGFR1, FOXO3, MTOR, GABPA, GABRD, GDNF, GLI1, GRP, GRPR, HTT, HIF1A, HMOX1, HSPA4, HTC2, IFNG, IGF1, IGF1R, IGF2, IL1B, IL2, IL6, MAOA, MAPT, MDM2,
MMP2, MMP9, ABCC1, NCAM1, NF1, NFE2L2, NGF, NGFR, NME1, NPY, ODC1, OPRM1, PCNA, PIK3CB, PIK3CD, PIK3CG, PMS1, PMS2, MAPK1, MAPK3, MAP2K7, PRNP, PSEN1, PTEN, PTGS2,
ROS1, RPS20, SKI, SLC6A3, SNCA, SOD1, SST, STAT3, TRGV6, TRGV7, TRGV9, TRGV11, TRGVA, TRGVB, TGFB1, TGFBR2, TGM2, TNF, TP73, TPM3, VEGFA, VIP, CXCR4, AIMP2, KCNAB2,
GRAP2, DGCR2, ABCB6, AHSA1, RASSF1, CHP1, FAN1, TBC1D9, SIRT1, TARDBP, BACE1, RNF19A, POLDIP2, MLH3, GPR78, TRDC, TRBV27, HSD17B12, HDAC8, SLC24A3, PRDM16, SEMA4A, ARHGAP24, LRRK2, RHOV,
NUTM1, MIR34A, LIN28B-AS1, SNHG31, H3P10

Score below 0.1, mostly text-mined (2305):
ADCYAP1, APRT, AR, BMI1, CASP9, CDK2, CDKN1A, CREB1, EPHA3, EPO, EWSR1, HFE, MFAP1, ATXN3, MME, MPZ, NBL1, PPARG, REST, SSTR2, TCF3, KHSRP, PROM1, MPHOSPH6, CIB1,
ATM, CASP1, CD34, CHEK1, EGF, EZH2, GAP43, GAPDH, GSK3B, HCLS1, HLA-C, HPR, IFNA1, IFNA13, IL2RB, KIT, LGALS1, MCL1, MAPK8, RARA, CXCL12, SLC6A2, SOX2, SPARC, TNFRSF1B,
TTR, ABCC3, MBD2, MYCNOS, PSIP1, SIGLEC7, CASZ1, NBPF1, CHPT1, DHDDS, MICOS10-NBL1, ACHE, BIRC5, ARR3, DCC, DCX, DDC, DDIT3, EMP3, EPHB6, FOS, HSPB1, IGFBP2, CXCL8, MDK,
MECP2, NOTCH1, NTRK3, OPRL1, MAP2K1, PSEN2, SMS, VIM, NUMBL, NR1I3, CAMTA1, BBC3, CD274, MARCKSL1, WLS, ALB, ATF4, B2M, CRMP1, CXADR, ATN1, FN1, HMGB1, HOXC9, HSPA5,
STMN1, MARCKS, MDM4, MMP14, MSH3, NOS1, P2RX7, PARN, PDYN, PLK1, PNOC, PRKAR1A, PRKCA, PTPRC, RARB, S100B, CCL2, SDHB, SMN1, SMN2, SPG7, SRC, TLR3, TRPM2, DLK1,
NRP1, HDAC9, TRIM13, NDRG1, PPARGC1A, KDM1A, SGSM3, GAL, MZB1, NBAS, MIR137, CXADRP1, ADRB2, FAS, FASLG, CALCR, CALR, CDC42, CDK5, CDK6, CTAG1B, DECR1, DES, NQO1, XRCC6,
GSTP1, HDAC1, HPRT1, HSPB2, IFI27, ITIH4, JUN, KDR, LGALS3, LMNA, MAX, CD46, MEIS1, MAP3K5, CD99, MYB, NAGLU, NRF1, PENK, PLA2G1B, PLAT, POU5F1, PPARA, PREP, PSMD9,
SCN7A, SKP2, TFRC, VAV1, YWHAZ, SQSTM1, HSPB3, ZNRD2, KHDRBS1, DCTN6, SNHG1, CADM1, NBPF14, HPGDS, TMED7, HHAT, DIABLO, DNER, PLB1, CTAG1A, TICAM2, MIR21, MIR17HG, POU5F1P3, POU5F1P4,
TMED7-TICAM2, H3P23, AHR, AKT2, BIN1, ANG, ANXA5, APAF1, XIAP, AXL, CALM1, CALM2, CALM3, CCK, KRIT1, CD80, CDKN1C, CCR6, COL11A2, CTSD, DFFA, DPYSL2, ERBB2, PTK2B, FOSB,
GJA1, GLI2, GTF2H1, HDAC2, HMGA1, HNF4A, HOXD@, HES1, HSP90AA1, ICAM1, ID2, IGFBP5, IGFBP6, ING1, INSM1, JUNB, JUND, KCNH2, LEP, LRP1, KITLG, MYBL2, NEUROD1, NFKB1, NHLH2,
NTF3, PAWR, PIM1, POU4F1, POU4F2, PPT1, PRKCB, PTK2, PTPRA, ROCK1, SOD2, SYP, TAC1, TACR1, UBE2N, UCHL1, VHL, VTN, ZBTB17, SCG2, NR4A3, TP63, BECN1, TNFRSF25, TNFRSF10D,
AURKB, PTGES, HDAC6, DNM1L, UBE4B, NES, PNPLA6, IL24, DICER1, SMUG1, NUP62, B3GAT1, DCTN4, TRPM7, ACKR3, NGB, CAMKMT, CD276, SESN2, HDAC10, SLC25A21, PRRT2, PRUNE2, MALAT1, SNHG16,
MTCO2P12, ADCYAP1R1, ADM, ADRB3, ANXA2, APLP1, PHOX2A, CAST, CASP2, RUNX3, CCND2, CD9, CD38, CDKN2B, CDKN2C, CENPE, CHGB, CLN3, CCR5, CNR1, KLF6, CRABP2, CREBBP, CRH, CSF2,
CSF3, CTLA4, DUSP2, ECE1, EDNRB, EFNB2, EFNB3, EPHA2, ERBB4, ETS1, FGF13, FOXM1, FLT1, FLT3, FXN, FUS, B4GALNT1, GLP1R, MCHR1, GRB2, GRN, NR3C1, GSR, HK2, HLA-A,
HLA-G, HNRNPA1, HOXD13, HSPA8, HTR2A, IDE, IL15, ITGA2, KIR3DL1, KNG1, L1CAM, RPSA, LDHA, MXD1, SMAD2, SMAD4, MAGEA1, MAGEA3, MAP2, MEIS2, MGMT, MIF, MNAT1, MSX1, MYCL,
NUBP1, NF2, NME2, NPY2R, PEBP1, PAEP, PAX3, PBX1, PDGFRB, PLA2G2A, PPARD, MAPK7, RELN, PTHLH, PTN, RAC1, RBM3, S100A1, S100A4, S100A6, SCT, SFRP1, ITSN1, SLC2A1, SLC6A8,
SLC16A1, SLC19A1, SNAP25, SPTBN1, SYN1, ADAM17, PRDX2, THY1, TIMP2, TRH, TXN, UTRN, VIPR1, WT1, PRDM2, PLA2G6, PPM1D, ELP1, DENR, PSMG1, CES2, CFLAR, NR1I2, TRPA1, NOL3,
PIAS2, KLF4, SLIT2, NTN1, ABCG2, MVP, BCL2L11, OPTN, ABCC4, RACK1, PDLIM5, TRIM16, CD226, HPSE, NPFFR2, RALBP1, RAB40B, KCNQ1OT1, PARK7, KLRK1, DKK1, ZNF423, CIC, SLC44A1, DAPK2,
PRDX5, GREM1, HIPK2, KCNIP3, NOX4, IL22, ZMYND10, WWOX, SHC3, SMOX, MEG3, LMO3, PCDHB@, SLC12A9, CD248, NLN, IL21, WNK1, DUSP26, ZC3H12A, COASY, SRCIN1, MAGED4B, MTDH, FTMT,
OPN4, SLCO6A1, GPC2, GSTK1, LINC01194, MIR146A, MIR181C, MIR186, MIR204, MIR205, MIR221, MIR34B, MIR338, NME1-NME2, MIR542, MAGED4, HOTAIR, CD24, MICA, KLRC4-KLRK1, COMMD3-BMI1, AADAC, ABCA2, ACAT1, ASIC2,
ACO1, GRK2, AGER, JAG1, NR0B1, AHCY, ALOX5, ALOX15, ANK2, ANXA1, APC, APLP2, ARG1, ARG2, ARRB2, ASPH, ZFHX3, ATR, KIF1A, AVP, BACH1, BAK1, BAX, BMP2, CACNA1C,
CALCA, CAMK4, CASP4, CASP10, SERPINH1, CD14, CD19, CD40LG, CD47, CD59, CD81, CDA, CDK1, CDK11B, CDK9, CDKN3, CEBPA, CFL1, CHAT, CHKA, CHRNA4, CNTF, SLC31A1, ATF2, CRYZ,
CSK, CCN2, CTH, CTSL, CYP19A1, CYP26A1, DAB1, DCK, DHCR24, DLD, DLG4, DMBT1, DNASE1, RCAN1, E2F2, E2F3, S1PR1, EDN1, EDNRA, ELAVL4, ELK1, ENO1, ERN1, EXTL1, FCGR3A,
FGF1, FHIT, VEGFD, FOXO1, FLI1, FLT4, FTH1, GCG, GH1, GLB1, GCLC, GRM8, HIC1, HLA-B, HNRNPK, HOXB5, HOXC6, HOXD8, HSPA1A, HSPA1B, HSPA9, HSPD1, HTR1A, HTR1B, HTR2C,
HTR4, TNC, IFNA2, IGFBP3, RBPJ, IL4, IL7R, INCENP, INSR, INSRR, ITGA5, ITGAV, ITPR1, ITPR2, ITPR3, KCNJ2, KIR2DL2, KRT19, LDLR, LEPR, LGALS3BP, LIF, LIG1, MAOB, MAT1A,
MATK, MCM7, CIITA, KMT2A, MUC1, MXI1, NAP1L1, NUCLEOLIN, NDN, NEFL, NEO1, NFE2L1, NFIC, NOS2, NOTCH3, NPM1, SLC11A2, NRDC, YBX1, NT5E, P4HB, PAH, PAM, SERPINA5, PCSK1,
PDCD1, PECAM1, PEX14, PGK1, PIN1, PLA2G4A, PLXNA2, PML, POMC, PPP2R2B, PTPA, PRKDC, MAPK9, EIF2AK2, PRL, PROX1, PRPH, PSMC5, PTBP1, PTCH1, PTPN1, PTPRD, PTPRF, PVALB, PXN,
MOK, RAN, RAP1A, RARG, PLAAT4, RELA, RGS4, RNPEP, SCN10A, CX3CL1, SEL1L, MAP2K4, FBXW4, SKP1, SLC1A5, SNAI2, SMARCA4, SMARCB1, SP1, SPR, STAT5A, STAT5B, STK11, SYT1, TAT,
TAFAZZIN, TBP, TFE3, TGFBR1, TGFBR3, THBS1, TIAM1, TIMP1, NR2E1, TOP2B, TP53BP2, CRISP2, TRPC1, TWIST1, UBE3A, UCK2, VDAC1, TRPV1, WEE1, WNT1, XK, SCLC1, USP7, RASSF7, ST8SIA2,
TAM, GATD3, MAD1L1, ULK1, RGS5, LMO4, LGR5, MADD, PTCH2, PEA15, TNFRSF10C, SUCLA2, GALR2, NRP2, HDAC3, ALDH1A2, ARHGEF7, SPHK1, F2RL3, SOCS3, PKMYT1, TMSB10, DCLK1, XPR1, UBE4A,
BAG3, SNCAIP, MELK, MFN2, HDAC5, CHAF1A, EFS, CCT4, ARID3B, CTCF, CERS1, PLK4, CHL1, KDM5B, LILRB1, METAP2, SDS, TMSB15A, DEPP1, FAM107A, PRAF2, NLRP1, MMRN1, TPX2, ACIN1,
MCF2L2, SPART, KDM6B, ARC, FBXW11, NCSTN, ZFPM2, KCNH4, BAMBI, PTPN22, AATF, PABPC1, FOXD3, FOXP1, DKK3, DISC1, RABGEF1, TMEM97, ERVW-1, TRAT1, LEF1, HSPA14, NT5C3A, DCDC2, SIRT6,
RAB6B, GDE1, RTEL1, GDAP1, CYTL1, TERF2IP, LRRN3, XAF1, PACC1, QRSL1, URGCP, DNAJC11, KDM3A, AJAP1, PCNP, NDRG2, KIDINS220, LRRN1, CIP2A, TRIB3, PRUNE1, NTN4, IFIH1, GORASP1, CERK,
MAPKAP1, BIRC7, LIN28A, HAND2-AS1, PPP1R2C, COL18A1, MED25, MXD3, UCK1, DTNBP1, MEGF10, SPZ1, LINC00467, ZSCAN10, WNT3A, FRMD7, RSAD2, TP53INP1, NLRP3, CMPK2, KCNH8, UNC5D, PRICKLE1, FAM163A, PDIK1L,
SILC1, CLYBL, PRSS55, ZBTB38, PGP, TMSB15B, ZAR1, PWAR4, HES5, HAGLR, MIR106A, MIR107, MIR10A, MIR132, MIR149, MIR17, MIR184, MIR19B1, MIR20A, MIR200A, MIR214, MIR29B1, MIR29B2, MIR34C, MIR93,
MIAT, MIR335, MIR337, MIR380, MIR410, MIR497, MIR455, MIR487B, MIR421, MIR558, ATXN8, DNLZ, H3C9P, MIR2110, GATD3B, PERCC1, NAT1, ABCA1, ACADM, ASIC1, ACP1, ACTG1, ACTN4, ACVRL1, ACY1,
ADCY2, ADH1A, ADH7, ADK, ADRA2A, AGRP, AGT, ALCAM, ALDH1A1, ALDH1A3, ALDOC, AKR1B1, ALOX12, ALPI, ALPP, ALX3, ANGPT2, APBB1, APBB2, APEH, BIRC2, APOA1, APOC1, APOD, KLK3,
ARF3, BMAL1, ARSA, ARSF, ASPA, ATF1, ATF3, ATP2B4, ATP7A, BAD, ADGRB1, BBS2, BCL2L2, BCR, BCS1L, BGLAP, BGN, BIK, BLK, BLM, CXCR5, BMP4, BMP6, BMPR2, BNIP2,
BNIP3, BRCA1, BSG, KLF9, BTK, TSPO, C1QBP, SERPING1, C5, C5AR1, MPPED2, CA1, CA2, CA8, CA9, CA11, CALB1, CAMK2B, CAMK2G, CAMP, CAPG, CAV1, RUNX2, CBS, CCNB1,
CCNE1, CCNG1, CCNG2, CCNT1, CD1A, CD1D, CD4, CD8A, MS4A1, CD86, TNFRSF8, CD40, CD68, CDC6, CDC20, CDC25B, CDH1, CDH2, CDH5, CDH13, CDK7, CDKN2D, CDR1, CEACAM5, CEBPD,
CGA, RCBTB2, CHM, CHN1, CHN2, CHRNA3, CHRNA7, ERCC8, CLCN4, TPP1, CLTA, CLTC, CMA1, CMKLR1, CNN1, CNR2, COL5A2, COMT, CORT, COX8A, CPD, CRABP1, CREM, CRHR1, CRKL,
CRP, CRYAB, CRYGC, CRYGD, CS, CSF1, CSF1R, CSF3R, CSH1, CSH2, CSNK1E, VCAN, NCAN, CST3, CTBP2, CTNNA2, CTSB, CX3CR1, CYBB, CYLD, CYP2D6, CYP3A4, CYP3A5, DAP, DAPK1,
DAPK3, DAXX, BRINP1, DCN, GADD45A, DDT, DHX9, DFFB, DHPS, SEPTIN1, DIO3, SARDH, DNAH8, DNM2, DNMT3B, DPP6, DPYS, DPYSL3, DR1, DRD2, DSC3, HBEGF, DTYMK, DUSP5, DUSP6,
DVL1, DVL3, E2F4, E2F5, EBF1, TYMP, LPAR1, EEF2, EGR2, EIF4G2, EIF5A, ELAVL2, ELF4, ENDOG, EPB41, EPHB1, EPOR, ERBB3, ERCC1, ERCC4, ERCC5, ERCC6, ESR2, ESRRA, ETFA,
ETV1, ETV4, ETV5, EYA2, F2R, F2RL1, F3, F9, F10, FABP7, BPTF, FCGR2A, FCGR3B, FCN2, FDXR, FGA, FGF6, FGF8, FGFR3, FGFR2, FGFR4, FH, FHL2, FKBP4, FLII,
MLANA, FLNB, FLT3LG, FMR1, FPR1, FRA2C, FRA14B, ACKR1, FYN, G6PC1, G6PD, GABRB2, GABRB3, GAD1, GART, GAS1, GATA2, GATA4, GBA1, GCH1, GCHFR, GCNT1, GDF1, GDF2, GEM,
GFAP, GFRA2, GFRA3, GHRH, CBLIF, GJA5, GJB2, GLC3B, GCLM, GLDC, GLI3, GLS, GLRX, GLUD2, GNB2, GPM6A, FFAR1, GPX1, GRB10, RAPGEF1, GRIA2, GRM1, GRM2, GRM3, GRM5,
PDIA3, GSTM1, GSTZ1, GUSB, GYPE, GUCY2D, H1-2, HAS3, HBB, HCFC1, HCRTR1, NRG1, ZBTB48, MNX1, HLA-E, HNRNPC, TLX1, TLX2, HOXA7, HOXA9, HOXB@, HOXB1, HOXB2, HOXB3, HOXB4,
HOXB6, HOXB7, HOXB8, HOXB9, HOXC11, HOXD1, HOXD9, HP, HPCAL1, PRMT1, HSF1, HSPA2, HSPE1, HTR7, IAPP, IARS1, ICA1, ICAM2, ID3, IFIT2, IFNAR1, IFNAR2, IGFBP4, IGFBP7, IGHG3,
IL1A, IL2RA, IL3, IL6R, IL7, IL11, IL12A, IL12RB1, IL13, TNFRSF9, IL18, ILK, ING2, CXCL10, IRAK1, IREB2, IRF1, IRF2, IRS1, ITGA2B, ITGA3, ITGA4, EIF6, JAK2, CD82,
KCNJ3, KCNJ5, KIF3C, KIF5B, KLC1, KRT1, KRT6A, LAG3, LAMC2, LBR, LCK, LDHB, LDHC, LGALS4, LGALS7, LIFR, LIG3, LIG4, LIMK2, LNPEP, LTA, LYN, MAD2L1, SMAD7, MAG,
MAP1B, MAT2A, MAZ, MB, MCAM, MAP3K1, RAB8A, MEN1, MFGE8, MGAT2, MGAT5, MGST1, MLF1, MOS, MPST, MRC1, MRE11, MSI1, MSR1, MSRA, MT3, MTAP, MTHFR, MTR, RNR2,
MMUT, MYD88, GADD45B, MYO5A, MYO10, MYOG, PPP1R12A, NDUFV2, NEDD9, NEFH, NELL1, NELL2, NEUROG1, NFATC2, NFIA, NFIB, NFIX, NFYA, NFYB, NHLH1, NKX2-2, NMB, NME3, NME4, NQO2,
NNMT, NOTCH2, NOVA2, PNP, NPC1, NPPA, NPTX2, NPY1R, NPY5R, NRGN, NSF, NTF4, ROR1, ROR2, NTS, NUCB2, NUP98, NR4A2, OAZ1, OAZ2, OCA2, OGDH, OPRK1, OSM, OXA1L,
OXT, OXTR, P2RX1, P2RX3, P2RX4, P2RX5, P2RY1, P2RY2, P2RY4, P2RY6, PA2G4, PCSK6, PRDX1, SERPINE1, PRKN, PCDH7, PCMT1, PDGFA, PDGFRA, PDK1, ENPP2, PEG3, PER1, PFKFB3, PGF,
ABCB4, PHB1, SERPINE2, PIK3C2B, PIK3C2G, PIK3R1, PIK3R2, PIP, PITX3, PKNOX1, PMAIP1, PMCH, PNMT, PPP2CA, PPP3CB, PPP3R1, PPP5C, PRB1, PRKAA1, PRKAA2, PRKAB1, PRKCE, PRKCI, PRKCZ, MAPK10,
PRPS1, LGMN, TMPRSS15, PSMD4, PTGDR, PTGER2, PTH1R, PTMA, PTMAP4, PTPN6, PVR, NECTIN1, PVT1, RAB1A, RAD51, RAD52, RAG1, RAP1B, RAP2B, RARRES2, RASGRF1, RB1, RBBP4, RBL2, REL,
RENBP, RFC1, RFC2, RFX1, RGS2, RGS16, RHD, RHO, RMRP, RNH1, ROBO2, RORA, RORB, RP1, RPE65, RPS6KA3, RPS6KB1, RRBP1, RXRA, RXRB, RYR2, S100A10, S100A12, SAA1, SAA2,
TSPAN31, ATXN2, SCN1A, SCNN1A, CCL5, CCL7, CCL18, CCL20, XCL1, SDC1, SDHA, SDHC, SDHD, SELE, SELP, SELPLG, SET, SFPQ, SRSF1, SRSF3, SRSF6, SGCB, SGK1, SHBG, SHC1,
SHMT2, SIAH1, ST8SIA1, SIX1, SKIL, SLC1A1, SLC2A3, SLC2A5, SLC3A2, SLC5A5, SLC6A4, SLC8A3, SLC11A1, SLC12A3, SLC18A1, SLC18A2, SLC25A1, SLPI, SMO, SNCB, SNRPN, SOAT1, SOD3, SORD, SORL1,
SOS1, SOX5, SOX9, SOX10, SP3, SPINK1, SPP1, SREBF1, SREBF2, SSBP1, SSR2, SSX2, SSX4, STAT1, STAT2, STAT4, STAU1, STIM1, CDKL5, SULT1C2, SYK, TAF1, TAF2, TAF12, TAF13,
TAP1, TAP2, TAPBP, TBX5, TBXA2R, ELOC, TCF4, TCF7, ZEB1, TRBV20OR9-2, PPP1R11, TEAD4, TEK, TERF2, TFAP2B, TFAP2C, TFAP4, TGFA, TGFB2, TGFBI, THBS2, THPO, THRA, TIMP3, NKX2-1,
TLE1, TLR2, TLR4, TSPAN8, TMOD1, TMSB4X, TNFAIP1, TOP1, TPD52, TPH1, TPI1, TPT1, HSP90B1, TRAF2, HSP90B2P, TRPC3, TSC1, TSC2, PHLDA2, TXNRD1, TYMS, TYR, TYRP1, UBB, UBA7,
UBE2I, SUMO1, UCP2, UCP3, UQCRFS1, UVRAG, VCAM1, VDR, VEGFC, VGF, VIPR2, VRK2, VSNL1, WARS1, WAS, WNT3, WNT5A, WNT7A, XBP1, XBP1P1, XIST, XPA, XPNPEP1, XRCC4, CNBP,
MZF1, ZNF236, SLC30A3, MAP3K12, MEMO1, LRP8, EVI5, BTG2, LEPQTL1, FZD5, MANF, RAB7A, ST8SIA4, TFEB, GHS, MAFK, TFPI2, MROS, ADAM12, FOSL1, AAAS, YEATS4, HMGA2, NPRL3, MIA,
GDF5, NRIP1, USP9X, H4C9, AXIN2, BAP1, FZD1, FZD6, H4C1, H4C4, H4C6, H4C12, H4C11, H4C3, H4C8, H4C2, H4C5, H4C13, H4C14, NR0B2, UTF1, RECK, CUL1, RAE1, ENC1,
YARS1, RRP1, TNFSF11, STC2, USO1, NPFF, HSD17B6, SOCS1, DYNLL1, TNKS, IRS2, EIF3I, B4GALT3, RIPK1, TNFSF9, ADAM23, PABPC4, SNAP23, TNFRSF10B, TRIM24, IL18R1, CDKL1, IQGAP1, HCAR3, KAT2B,
CDK5R1, APLN, PER3, PER2, SYNJ1, FUBP1, ENDOU, HERC2, SNURF, RAB29, BTRC, RNF8, ARTN, SART1, USP14, INA, SLC16A5, P2RX6, KCNQ4, HGS, ARHGEF2, SLC16A7, LGI1, DLGAP1, PTTG1,
MSC, CRLF1, DHRS3, MAPKAPK2, PIWIL1, S1PR2, ASIC3, ADIPOQ, PPT2, ECEL1, ITM2B, GSTO1, EIF2AK3, ATG5, ROCK2, SLC25A27, TBPL1, EEF1E1, TMEM59, BAG2, CIRSR, BCAR1, CLOCK, APOBEC3B, NCOR2,
RGS6, ISG15, DEPDC5, N4BP1, ECE2, DOCK4, SART3, HDAC4, PCLAF, MATR3, DLGAP5, CUL7, GAB2, POM121, FIG4, WASHC5, SRGAP3, ARNT2, SLC23A2, RBX1, HNRNPDL, SCO2, AKT3, NAALADL1, PARP2,
PARP3, SH2D3C, EDIL3, TSPAN5, TSPAN3, ACTR1B, TRAP1, NAMPT, TOB1, EBI3, CEBPZ, CFM1, ZNF197, SERF2, MPHOSPH9, FLOT1, GPA33, LRRC17, HNRNPR, SPRY2, RAMP1, PAK4, CTPP, TNIP1, B3GNT3,
WARS2, SEMA3A, TUBB3, TUBB4A, CPQ, RAPGEF3, RBM14, C1D, MCRS1, FST, SLC9A6, NXF1, SYNCRIP, STK25, DEAF1, CHERP, ATG7, CXCL13, ARFGEF2, SLC34A2, MRPL28, MTHFS, SMC2, HEXIM1, TXNIP,
PDPN, POSTN, RGS14, IGF2BP1, CAMKK2, EBP, GMEB1, YME1L1, STAG2, NCKAP1, WASF3, FRS2, PPP1R13L, PGRMC1, SMR3B, C1QL1, RAB10, UTS2, TCERG1, EHMT2, SUB1, PRDX3, SEC61B, TMED2, LMAN2,
CKAP4, IMMT, TLK2, ADAP1, CNMD, UBE2C, RAPGEF4, STMN2, TPPP, WDR5, ADAMTS13, ATE1, PTPRT, PTP4A3, BAZ2A, WIF1, TREX1, MGLL, ATF5, PHLDA1, SBNO2, SNW1, P2RX2, TRIM32, NT5C2,
FAIM2, CNOT1, KDM4B, WDTC1, SMG1, NMNAT2, ERP44, RRP1B, CUL9, STAB1, JMJD6, PLCB1, CAMSAP2, WWC1, AGTPBP1, SYNM, USP24, ARHGEF18, ATP13A2, SIRT5, SIRT4, NCS1, HEY1, QPRT, PES1,
SUZ12, CABIN1, ZNF281, SEC14L2, ZNF346, PADI4, AMACR, CD2AP, PPP1R15A, AIPL1, QPCT, GCA, TTLL1, CHRDL2, WWTR1, SIN3A, KANK2, SH2B1, CHMP2B, LRP10, WSB1, PRPF31, KIFBP, PHGDH, FBXL5,
FBXO5, ERAL1, FGF21, HSPB8, INTS6, AGO1, MYEOV, PABPC1P1, RNF11, BEX3, CACYBP, AGO2, GLS2, MCAT, HTRA2, MAT2B, TOR2A, EML4, IGHV1-12, DLL1, MCTS1, SETD2, SCG3, NXT1, PYCARD,
GRHL1, SENP1, PCDHB1, UBQLN1, NOP53, SCAPER, RRM2B, GALNT9, SLC45A1, TAS2R16, TAS2R13, TAS2R10, ASCC1, PI15, LAP3, ATL1, APH1A, COPS4, CRBN, DUSP13B, IGF2-AS, PHF20, CCDC174, CEND1, NGRN,
ATRAID, LCMT1, VCX3A, GTSE1, PCF11, TPPP3, NLK, CMPK1, BCL11A, TPCN1, BCO1, FAM3B, TLR9, NANS, ERRFI1, NLGN3, DNAJC10, XRN1, KRT20, DDX4, NDUFB11, HES2, OTUD4, AHI1, DYM,
APTX, CC2D1A, QRICH1, BCOR, DUSP23, SDHAF2, TESC, LAMTOR1, SLC52A1, FANCL, SBNO1, IMP3, RHOT1, ZNF331, ASIC4, SLC30A10, SOX6, ITLN1, POMGNT1, AMBRA1, LYAR, VPS35, PAG1, SELENOS, BRK1,
CISD1, PSENEN, ASH1L, ZKSCAN7, UNC45A, SULF2, CFC1, CTNNBL1, BEX4, CYP26B1, ASAH2, NPDC1, RETN, SPHK2, COXFA4L2, XAB2, CTNNBIP1, PDXP, TWSG1, CD177, LYRM4, PAK5, VANGL2, CBX8, BIRC6,
PLEKHG5, TENM2, XPO5, SEMA6A, STIM2, HCN3, HES4, CCAR2, PTBP2, UBL5, BACH2, NIF3L1, GAS5, NEUROG2, ERVK-6, TSPYL2, GOLPH3, SMOC1, LRRC4, SLC39A8, ERAP2, NSD1, ZMAT3, GMCL1, GMCL2,
HHIP, GIGYF1, PDIA2, BCL11B, RTN4R, AACS, RASL11B, TRPM8, ASPSCR1, FTO, CHAC1, DHX58, SLC52A2, GALNT14, TIPE2, MCPH1, SNIP1, SUGCT, CLMN, HDAC11, GGNBP2, NANOG, ATAT1, PANK2, EDC3,
CHD9, NAA50, WDR26, ASXL3, GDPD5, STMN4, NDEL1, TXNDC5, CLPB, MAP1LC3B, RAB1B, CCM2, CTTNBP2, MAGT1, NOA1, ING5, PHF6, VMA22, LZIC, DOT1L, SYVN1, MCHR2, KDM2B, LOXL3, TXNDC17,
RIOX2, PTPN5, MASTL, RITA1, SNHG7, DCLK3, PNPT1, NAV3, NAV1, NAV2, UBE3B, SHF, MCU, LRSAM1, UBXN11, SLFN11, ACY3, NDUFAF2, MTG1, SCGB3A1, FOXP2, EGLN3, CAVIN3, NACC1, CDCA5,
HENMT1, CYGB, ESCO1, OSBPL1A, RBP7, LRG1, EXOSC6, TMEM132D, H4C16, TPPP2, MFSD12, HSPB6, OSCP1, TSACC, NEU4, IL31RA, NCOA7, PACRG, RALYL, HDX, CTCFL, NRSN1, SIRPA, PIWIL4, PRIMA1,
PWAR1, MGAT5B, C1orf52, TTL, COMMD1, GAREM2, LINC01010, NKAIN2, CDCA2, DNAAF4, PRICKLE2, RASSF6, QSOX2, CRYGEP, RDM1, CMYA5, C9orf72, TBCEL, REEP3, ARMC12, LEMD2, FNDC5, NEGR1, SEC14L3, NPAS4,
NEAT1, FOXR1, LYPD5, ALKAL2, FRYL, MROCKI, DLX6-AS1, TRIM59, CLEC4D, RAB7B, HSR, TAS2R62P, TFAP2E, GADL1, RD3, NBPF7P, ARSH, TUBB2B, RFLNB, RAB15, CENPS, RTL1, MIR100HG, SH2D5, NBPF17P,
MIR10B, MIR122, MIR125B1, MIR128-1, MIR134, MIR141, MIR144, MIR145, MIR15A, MIR15B, MIR18A, MIR181A2, MIR182, MIR185, MIR192, MIR19A, MIR200B, MIR203A, MIR206, MIR211, MIR22, MIR223, MIR24-1, MIR25, MIR27A,
MIR27B, MIR29A, MIR296, MIR29C, MIR30A, MIR92A1, DDI1, MIR323A, MIR340, MIR342, MIR376C, MIR373, CISD2, MIR375, MIR381, MIR424, DUXAP9, SSX4B, MIR449A, H4C15, MIR362, MIR363, MIR451A, MIR488, MIR202,
MIR432, MIR494, MIR193B, MIR520F, MIR517A, MIR503, MIR506, RASSF10, NORAD, PRB2, LGALS7B, IQCJ, MIR572, MIR580, MIR591, MIR595, MIR653, MIR659, MIR663A, SSX2B, MEMO1P1, CDK11A, CCR2, MIR675, MIR665,
MIR708, MIR885, C20orf181, KIR2DS2, MIR1246, MIR1247, MIR1303, PCNA-AS1, MIR3934, TGFBR3L, RBM14-RBM4, CENPS-CORT, BCL2L2-PABPN1, PPT2-EGFL8, P2RX5-TAX1BP3, MIR4487, ERVK-20, H3P12, PINK1-AS, FOXD3-AS1, ETS1-AS1, LOC102724250, LINC02210-CRHR1, UPK3B, CNE-2,
EEF1AKMT4-ECE2, LOC110806263, H3P9, H3P19, H3P40
